Curated Gene Ontology annotations of one organism
Evidence codes: ISS sequence or structural similarity

extracellular region (cellular component, GO:0005576)
- AA14A (AA14 family lytic polysaccharide monooxygenase A): located in, ISS
- LCC3-1 (Laccase): located in, ISS
- AA14B (AA14 family lytic polysaccharide monooxygenase B): located in, ISS

hydroquinone:oxygen oxidoreductase activity (molecular function, GO:0052716)
- LCC3-1: enables, ISS

Organism: Trametes cinnabarina
